Organism: Mus musculus
Source: miEAA, miRWalk GO mature

microRNAs (8):
- mmu-miR-122-5p
- mmu-miR-124-3p
- mmu-miR-1a-3p
- mmu-miR-301b-3p
- mmu-miR-30e-5p
- mmu-miR-340-5p
- mmu-miR-34b-5p
- mmu-miR-362-5p

microRNA set: GO0003289 atrial septum primum morphogenesis
